GO term: 3',5'-cyclic-nucleotide phosphodiesterase activity
Species: Drosophila melanogaster
Database: Gene Ontology annotations
Description: Catalysis of the reaction: a nucleoside 3',5'-cyclic phosphate + H2O = a nucleoside 5'-phosphate.
Identifier: GO:0004114
Synonyms: 3',5' cyclic-nucleotide phosphodiesterase activity
Parent terms: is a cyclic-nucleotide phosphodiesterase activity
Child terms with annotated genes: 3',5'-cyclic-AMP phosphodiesterase activity (6); 3',5'-cyclic-GMP phosphodiesterase activity (6)
Aspect: molecular function
Evidence codes: EXP inferred from experiment; IEA electronic annotation; ISM sequence model

Genes annotated directly (2):
- Pde9 (Phosphodiesterase 9): enables, IEA; ISM PMID:15673286
- Pde1c (Phosphodiesterase 1c): enables, EXP PMID:15673286; IEA

Genes annotated directly: enables, IEA (4):
dnc, Pde11, Pde6, Pde8
